LD05530 (uncharacterized protein)
Drosophila melanogaster, TFLink, small- and large-scale evidence

Targets (76):
Acox3 dnt CG42286-RA CG15742 GEFmeso orb-RA ab CG13966-RA cdc16-RA hbs-RB shf CG32541-RA dnc CrzR CG6055 nuf comt CG45263 CG43246 CG15894 CG42394 Tet Gr5a sgl GlcAT-P
CG7720 CG30289 Cyp18a1 Pgant2 hbs Cdc16 pk SPoCk-RC Svil SPoCk step Pde1c CG15822 CG6497 KCNQ-RE CG43861 Egfr Rgk3 CG31869 CG33232-RA CG32982 CG43759 KCNQ heca Pgant9
CG8420 bbg CG4004 mew pyr CG13921-RC Rgk3-RC rho RapGAP1 bbg-RC Tre1 CG32306-RD PQBP1 CG15742-RC CG13800-RA CG31871 Wnt2 nuf-RB orb-RD orb PQBP-1-RA CG13921 NimC3 SKIP CG13086
CG8854
